Organism: Drosophila melanogaster
Source: Gene Ontology annotations
Aspect: cellular component
Evidence codes: IEA electronic annotation; TAS traceable author statement

Genes annotated directly (3):
- Col4a1: part of, IEA
- Mp (Multiplexin): part of, TAS PMID:10908592
- vkg (viking): part of, IEA

Further genes annotated to more specific terms (1):
- prc (pericardin)

GO term: collagen trimer
A protein complex consisting of three collagen chains assembled into a left-handed triple helix. These trimers typically assemble into higher order structures.
Identifier: GO:0005581
Parent terms: is a protein-containing complex
Child terms with annotated genes: network-forming collagen trimer (3)
